Organism: Rattus norvegicus
Source: miEAA, GO Annotations indirect mature

microRNAs (3):
rno-miR-27b-3p rno-miR-30b-5p rno-miR-27a-3p

microRNA set: regulation of branching involved in prostate gland morphogenesis (GO:0060687)
